# buflomedil

Organism: Homo sapiens
Source: DrugCentral

Targets (8):
- ADRA1A (adrenoceptor alpha 1A): gpcr
- EBP (EBP cholestenol delta-isomerase): pKi 7.22; enzyme
- ADRA2A (adrenoceptor alpha 2A): gpcr
- SIGMAR1 (sigma receptor chaperone 1): pKi 5.89; membrane receptor
- ADRA2C (adrenoceptor alpha 2C): gpcr
- CACNG1 (calcium voltage-gated channel auxiliary subunit gamma 1): ion channel
- ADRA1D (adrenoceptor alpha 1D): gpcr
- ADRA1B (adrenoceptor alpha 1B): gpcr
